microRNA set: ATXN7L3
Species: Homo sapiens
Database: miEAA, NPInter mature

microRNAs (19):
hsa-miR-331-3p, hsa-miR-615-3p, hsa-miR-338-3p, hsa-miR-125a-3p, hsa-miR-1225-3p, hsa-miR-342-3p, hsa-miR-550a-5p, hsa-miR-711, hsa-miR-3116, hsa-miR-637, hsa-miR-3199, hsa-miR-365a-3p, hsa-miR-365b-3p, hsa-miR-1224-3p, hsa-miR-3161, hsa-miR-1252-5p, hsa-miR-544a, hsa-miR-193b-3p, hsa-miR-766-3p
